# LEUCINE

Organism: Homo sapiens
Source: DGIdb

Targets (6):
- CYP1A2 (cytochrome P450 family 1 subfamily A member 2): DTC
- CYP2C19 (cytochrome P450 family 2 subfamily C member 19): DTC
- CYP2C9 (cytochrome P450 family 2 subfamily C member 9): DTC
- CYP2D6 (cytochrome P450 family 2 subfamily D member 6 (gene/pseudogene)): DTC
- CYP3A4 (cytochrome P450 family 3 subfamily A member 4): DTC
- RGS4 (regulator of G protein signaling 4): DTC
